Organism: Homo sapiens
Source: Human Phenotype Ontology gene annotations

Genes with this phenotype in their diseases (3):
- HSD3B2 (hydroxy-delta-5-steroid dehydrogenase, 3 beta- and steroid delta-isomerase 2): congenital adrenal hyperplasia due to 3-beta-hydroxysteroid dehydrogenase deficiency (OMIM:201810, 1/4)
- CYB5A (cytochrome b5 type A): methemoglobinemia type 4 (OMIM:250790, 1/1)
- TOP2B (DNA topoisomerase II beta): B-cell immunodeficiency, distal limb anomalies, and urogenital malformations (OMIM:609296, 1/1)

Phenotype: Scrotal hypospadias
Hypospadias with location of the urethral meatus in the scrotum.
Identifier: HP:0012853
Parent terms: is a Hypospadias
